# Ddx3y

Organism: Mus musculus
Source: miEAA, miRTarBase mature

microRNAs (5):
- mmu-miR-26a-5p
- mmu-miR-3110-5p
- mmu-miR-5125
- mmu-miR-758-3p
- mmu-miR-871-5p
